EBNA1BP2
Homo sapiens, miEAA, miRTarBase mature

microRNAs (98):
hsa-miR-10a-5p hsa-miR-10b-5p hsa-miR-1273h-5p hsa-miR-1298-5p hsa-miR-1301-3p hsa-miR-149-3p hsa-miR-152-5p hsa-miR-182-3p hsa-miR-193b-3p hsa-miR-204-3p hsa-miR-218-1-3p hsa-miR-26b-5p hsa-miR-30b-3p hsa-miR-30c-1-3p hsa-miR-30c-2-3p hsa-miR-3122 hsa-miR-3190-5p hsa-miR-339-5p hsa-miR-34b-3p hsa-miR-3614-5p hsa-miR-3689a-3p hsa-miR-3689b-3p hsa-miR-3689c hsa-miR-3689d hsa-miR-377-5p
hsa-miR-383-3p hsa-miR-3913-5p hsa-miR-3926 hsa-miR-4421 hsa-miR-4474-5p hsa-miR-450a-1-3p hsa-miR-455-3p hsa-miR-4646-5p hsa-miR-4684-5p hsa-miR-4728-5p hsa-miR-4747-5p hsa-miR-4795-5p hsa-miR-490-3p hsa-miR-505-3p hsa-miR-513c-5p hsa-miR-514b-5p hsa-miR-5196-5p hsa-miR-548a-5p hsa-miR-548ab hsa-miR-548ad-5p hsa-miR-548ae-5p hsa-miR-548ak hsa-miR-548am-5p hsa-miR-548ap-5p hsa-miR-548aq-5p
hsa-miR-548ar-5p hsa-miR-548as-5p hsa-miR-548au-5p hsa-miR-548ay-5p hsa-miR-548b-5p hsa-miR-548bb-5p hsa-miR-548c-5p hsa-miR-548d-5p hsa-miR-548h-5p hsa-miR-548i hsa-miR-548j-5p hsa-miR-548o-5p hsa-miR-548s hsa-miR-548w hsa-miR-548y hsa-miR-559 hsa-miR-5699-3p hsa-miR-578 hsa-miR-593-3p hsa-miR-597-3p hsa-miR-6077 hsa-miR-6086 hsa-miR-615-3p hsa-miR-6499-3p hsa-miR-6500-3p
hsa-miR-6513-5p hsa-miR-6516-5p hsa-miR-659-3p hsa-miR-6732-3p hsa-miR-6779-5p hsa-miR-6780a-5p hsa-miR-6785-5p hsa-miR-6788-5p hsa-miR-6799-5p hsa-miR-6807-5p hsa-miR-6818-3p hsa-miR-6844 hsa-miR-6849-3p hsa-miR-6851-5p hsa-miR-6880-5p hsa-miR-6883-5p hsa-miR-6895-3p hsa-miR-7106-5p hsa-miR-766-5p hsa-miR-7847-3p hsa-miR-7851-3p hsa-miR-7977 hsa-miR-887-5p
